Organism: Homo sapiens
Source: Gene Ontology annotations
Aspect: biological process
Evidence codes: IBA biological aspect of ancestor; IDA direct assay; IEA electronic annotation

Genes annotated directly (5):
- NAGA (alpha-N-acetylgalactosaminidase): involved in, IDA PMID:19683538
- GBA3 (glucosylceramidase beta 3 (gene/pseudogene)): involved in, IEA
- ENOSF1 (enolase superfamily member 1): involved in, IDA PMID:24697329; IEA; IBA
- AMY2A (amylase alpha 2A): involved in, IDA PMID:10769135
- CTBS (chitobiase): involved in, IDA PMID:16115860; IEA

Further genes annotated to more specific terms (105):
ADCY10, ADPGK, AGL, AKR1E2, ALDOA, ALDOB, ALDOC, ATG12, ATG2A, ATG2B, ATG3, BPGM, DHDH, ENO1, ENO2, ENO3, ENO4, FOXK1, FOXK2, FUT1, FUT2, FUT4, FUT5, FUT6, FUT7,
FUT8, FUT9, GAA, GABARAPL1, GALE, GALK1, GALM, GALT, GAPDH, GAPDHS, GCK, GK, GK2, GK3, GK5, GLB1, GLB1L, GLB1L2, GLB1L3, GLYCTK, GPD2, GPI, HK1, HK2, HK3,
HKDC1, HSD17B14, LCT, LDHA, LRP5, MAN2B2, MAN2C1, MANBA, MGAM, MGAM2, MPI, NEU1, NEU2, NEU3, NEU4, NUDT5, PFKFB1, PFKFB2, PFKFB3, PFKFB4, PFKL, PFKM, PFKP, PGAM1, PGAM2,
PGAM4, PGK1, PGK2, PGM1, PGM2, PHKA1, PHKB, PHKG1, PHKG2, PKLR, PKM, POFUT3, PYGB, PYGL, PYGM, RB1CC1, RBKS, SI, SORD, STBD1, TKFC, TKTL1, TPI1, TREH, UCP2,
WDR45, WDR45B, WIPI1, WIPI2, XYLB

GO term: carbohydrate catabolic process
The chemical reactions and pathways resulting in the breakdown of carbohydrates, any of a group of organic compounds based of the general formula Cx(H2O)y.
Identifier: GO:0016052
Synonyms: carbohydrate breakdown; carbohydrate catabolism; carbohydrate degradation; catabolic carbohydrate metabolic process; catabolic carbohydrate metabolism
Parent terms: is a carbohydrate metabolic process; is a catabolic process
Child terms with annotated genes: polysaccharide catabolic process (24); glycolytic process (37); oligosaccharide catabolic process (14); alditol catabolic process (7); monosaccharide catabolic process (54)
